Disease: Sexually Transmitted Diseases
Species: Homo sapiens
Database: DisGeNET, all sources
UMLS: C0036916
Class: Disease or Syndrome

Score below 0.1, mostly text-mined (75):
- SULT2A1 (sulfotransferase family 2A member 1)
- ZAP70 (zeta chain of T cell receptor associated protein kinase 70)
- KLK3 (kallikrein related peptidase 3)
- IFNE (interferon epsilon)
- AGRP (agouti related neuropeptide)
- EXTL3 (exostosin like glycosyltransferase 3)
- IL1B (interleukin 1 beta)
- CXCL8 (C-X-C motif chemokine ligand 8)
- PAEP (progestagen associated endometrial protein)
- PREP (prolyl endopeptidase)
- TLR4 (toll like receptor 4)
- ARTN (artemin)
- PTPN22 (protein tyrosine phosphatase non-receptor type 22)
- APP (amyloid beta precursor protein)
- B2M (beta-2-microglobulin)
- CALR (calreticulin)
- CAMP (cathelicidin antimicrobial peptide)
- CD38 (CD38 molecule)
- CCR5 (C-C motif chemokine receptor 5)
- CRP (C-reactive protein)
- CUX1 (cut like homeobox 1)
- DEFA5 (defensin alpha 5)
- FCGRT (Fc gamma receptor and transporter)
- GPI (glucose-6-phosphate isomerase)
- GRB2 (growth factor receptor bound protein 2)
- HLA-A (major histocompatibility complex, class I, A)
- HSPA4 (heat shock protein family A (Hsp70) member 4)
- HSPD1 (heat shock protein family D (Hsp60) member 1)
- IFNA1 (interferon alpha 1)
- IFNA13 (interferon alpha 13)
- IFNG (interferon gamma)
- IL6 (interleukin 6)
- IL16 (interleukin 16)
- CXCL10 (C-X-C motif chemokine ligand 10)
- KIT (KIT proto-oncogene, receptor tyrosine kinase)
- LRP1 (LDL receptor related protein 1)
- MSMB (microseminoprotein beta)
- NDUFAB1 (NADH:ubiquinone oxidoreductase subunit AB1)
- NHS (NHS actin remodeling regulator)
- PNP (purine nucleoside phosphorylase)
- PKHD1 (PKHD1 ciliary IPT domain containing fibrocystin/polyductin)
- PMAIP1 (phorbol-12-myristate-13-acetate-induced protein 1)
- RPS6KA3 (ribosomal protein S6 kinase A3)
- RRM2 (ribonucleotide reductase regulatory subunit M2)
- SARS1 (seryl-tRNA synthetase 1)
- SRY (sex determining region Y)
- TRIM21 (tripartite motif containing 21)
- TNFRSF1A (TNF receptor superfamily member 1A)
- UBE2B (ubiquitin conjugating enzyme E2 B)
- WAS (WASP actin nucleation promoting factor)
- ANC (Anal canal carcinoma)
- ARID1A (AT-rich interaction domain 1A)
- ESPL1 (extra spindle pole bodies like 1, separase)
- SART3 (spliceosome associated factor 3, U4/U6 recycling protein)
- CCL27 (C-C motif chemokine ligand 27)
- SMC5 (structural maintenance of chromosomes 5)
- CADM1 (cell adhesion molecule 1)
- ERVW-1 (endogenous retrovirus group W member 1, envelope)
- DDX41 (DEAD-box helicase 41)
- TLR9 (toll like receptor 9)
- CRLS1 (cardiolipin synthase 1)
- SARS2 (seryl-tRNA synthetase 2, mitochondrial)
- FBXW7 (F-box and WD repeat domain containing 7)
- IMPACT (impact RWD domain protein)
- PLXNA3 (plexin A3)
- CPAT1 (cerebral palsy, ataxic 1)
- ERVK-6 (endogenous retrovirus group K member 6, envelope)
- LHPP (phospholysine phosphohistidine inorganic pyrophosphate phosphatase)
- MLST8 (MTOR associated protein MLST8)
- NLRP3 (NLR family pyrin domain containing 3)
- EMB (embigin)
- MESP2 (mesoderm posterior bHLH transcription factor 2)
- MARCHF8 (membrane associated ring-CH-type finger 8)
- ARSH (arylsulfatase family member H)
- ERVK-20 (endogenous retrovirus group K member 20)
